# radial pattern formation

Organism: Rattus norvegicus
Source: Gene Ontology annotations
Aspect: biological process
Evidence codes: ISO sequence orthology

The regionalization process that results in defined areas around a point in which specific types of cell differentiation will occur.

Genes annotated directly (1):
- Nr2f2 (nuclear receptor subfamily 2, group F, member 2): acts upstream of or within, ISO

Identifier: GO:0009956
Parent terms: is a regionalization
